# 3-beta-Hydroxysteroid Dehydrogenase Deficiency

Organism: Mus musculus
Source: SMPDB, Enrichment Map gene sets
Note: members projected from human orthologs

Genes (11):
- Akr1c6 (aldo-keto reductase family 1, member C6)
- Akr1d1 (aldo-keto reductase family 1, member D1)
- Cyp11a1 (cytochrome P450, family 11, subfamily a, polypeptide 1)
- Cyp11b1 (cytochrome P450, family 11, subfamily b, polypeptide 1)
- Cyp11b2 (cytochrome P450, family 11, subfamily b, polypeptide 2)
- Cyp17a1 (cytochrome P450, family 17, subfamily a, polypeptide 1)
- Cyp21a1 (cytochrome P450, family 21, subfamily a, polypeptide 1)
- Hsd11b1 (hydroxysteroid 11-beta dehydrogenase 1)
- Hsd11b2 (hydroxysteroid 11-beta dehydrogenase 2)
- Hsd3b1 (hydroxy-delta-5-steroid dehydrogenase, 3 beta- and steroid delta-isomerase 1)
- Hsd3b6 (hydroxy-delta-5-steroid dehydrogenase, 3 beta- and steroid delta-isomerase 6)

Identifier: SMP0000718
